microRNA set: negative regulation of retinal ganglion cell axon guidance (GO:0090260)
Species: Homo sapiens
Database: miEAA, GO Annotations indirect mature

microRNAs (5):
hsa-miR-17-5p, hsa-miR-26b-5p, hsa-miR-20a-5p, hsa-miR-330-3p, hsa-miR-218-5p
